# transcription-coupled nucleotide-excision repair (GO:0006283)

Organism: Mus musculus
Source: miEAA, GO Annotations indirect mature

microRNAs (39):
mmu-miR-290a-5p mmu-miR-511-5p mmu-miR-709 mmu-miR-3471 mmu-miR-378a-3p mmu-miR-19b-3p mmu-miR-329-3p mmu-miR-1946a mmu-miR-3082-5p mmu-miR-706 mmu-miR-3064-5p mmu-miR-1199-5p mmu-miR-1896 mmu-miR-425-5p mmu-miR-876-5p mmu-miR-324-3p mmu-miR-1955-5p mmu-miR-466q mmu-miR-804 mmu-miR-223-3p mmu-miR-3065-5p mmu-miR-3087-3p mmu-let-7b-5p mmu-miR-3085-3p mmu-miR-10a-5p
mmu-miR-298-5p mmu-miR-26a-5p mmu-miR-9-5p mmu-miR-362-3p mmu-miR-10b-5p mmu-miR-3470b mmu-miR-292a-5p mmu-miR-546 mmu-miR-129-1-3p mmu-miR-3089-5p mmu-miR-339-5p mmu-miR-129-2-3p mmu-miR-665-3p mmu-miR-1195
